focal facial dermal dysplasia type III
Homo sapiens, GenCC gene-disease validity submissions

Identifier: MONDO:0009203

Genes (1):
- TWIST2 (twist family bHLH transcription factor 2): strong (autosomal recessive, Labcorp Genetics (formerly Invitae)) PMID:12553906 PMID:20691403; supportive (autosomal dominant, Orphanet); strong (autosomal recessive, G2P) PMID:8818454 PMID:14069095; strong (autosomal recessive, PanelApp Australia) PMID:20691403 PMID:21931173
